Gene set: Acquired scoliosis
Species: Homo sapiens
Database: Enrichr library DisGeNET
Set type: genes associated with a disease
Resource: https://www.disgenet.org

Genes (417):
VANGL1, IRF6, TOR1A, CCM2, XRCC2, CRTAP, AIFM1, FANCE, KIF22, GOSR2, ARID2, COL1A1, EP300, FANCI, DDR2, CCBE1, FANCG, NRXN1, FOXG1, ATR, GPC3, P4HB, IDH1, MAGEL2, GUSB,
PMPCA, APTX, PRKAR1A, BIN1, HNRNPH2, ADAMTS2, NUS1, COL3A1, MAP3K7, COL6A3, IDUA, RAB3GAP2, SNRPB, SEC24D, PYCR1, LARP7, KLC2, SBF1, CANT1, PIK3CA, FANCD2, GJC2, GAN, ZDHHC9, PTEN,
SLC39A14, DCHS1, ZBTB20, RET, KCNJ6, GCH1, PORCN, SPG7, SKI, SNHG14, TTPA, SEMA5A, P3H1, CLCF1, AGA, CREBBP, TTN, CHRNG, PLOD1, ASAH1, ZNF469, FANCL, SP7, GDF6, GALNS,
TPM3, PCNT, KRIT1, ITGA7, RPL11, TMCO1, UBE2T, SIN3A, TBX5, SOX9, CTNND2, SUFU, CTSK, SNORD116-1, HERC2, MPL, LTBP4, ARID1A, RAPSN, SELENON, INPP5K, CDC45, HACD1, GNPAT, EFNB1,
SF3B4, KMT2D, PRKD1, SAMD9, RAF1, HOXD13, MKRN3, DYSF, FMR1, ERCC4, GDAP1, ASXL2, PDE4D, ROR2, SNRPN, RRAS, MTMR2, UBE3A, MED12, SNORD115-1, CDKL5, PCYT1A, PQBP1, MESP2, PTCH1,
RECQL4, KCNQ1OT1, MYH3, TBCE, LZTR1, CPLX1, GH1, FKBP10, FKTN, POMK, EZH2, GNE, DPM2, FLVCR1, CRLF1, NSD1, SHROOM4, NRAS, TRIP4, SIL1, COL1A2, SLC52A3, GDF3, NELFA, PSAT1,
IDH2, NDN, ARX, TUBA1A, CAVIN1, H19, FUCA1, HES7, TBC1D20, CHRNA1, MAP2K2, RMRP, MUSK, SYNJ1, COLEC10, GNPTG, MYOD1, PMP22, NEB, ACTA1, RAP1A, SEC23A, SOX5, CHST14, HNRNPK,
TBCD, CD96, MAD2L2, MEGF10, RAD51, TRPV4, DOK7, IHH, LMX1B, EBP, TUBGCP6, PUF60, SOS1, SERPINA1, WASHC5, COLQ, FLII, SLX4, RASA2, NOTCH3, RAB18, EXT2, CUL4B, AUTS2, SSR4,
TUBGCP4, MBTPS2, AKT1, PWRN1, RAB3GAP1, TBX1, FLNA, GDF5, IGBP1, SLC16A2, SOX11, NXN, RPS6KA3, PRX, B3GAT3, COL5A2, PIEZO1, FANCB, OTUD6B, A2ML1, SMAD3, CTBP1, STAT3, TPM2, ATL1,
YARS2, FBN2, B3GLCT, TGDS, EGR2, COL27A1, COL6A2, PHF6, MAP2K1, ACTB, POR, RAI1, FXN, MMP13, SLC5A7, SPAST, HSPB8, SPARC, ALMS1, DEAF1, LONP1, ACVR1, GPC4, HYCC1, MTM1,
RIPPLY2, SIX3, ELN, XYLT1, TGFB1, GORAB, COMP, CBS, DKK1, PWAR1, TGFB2, MYH7, FAT4, HSPG2, MAP3K20, RAB23, KDM6A, TRAPPC2, AMER1, DPAGT1, PLK4, RASA1, SMARCA4, TNNT3, PTPN11,
FANCF, SON, FBN1, MYL2, GNPTAB, ARID1B, DNAJC6, DLL3, RNF125, RPGRIP1L, FLCN, PDCD10, AP1S2, FGD4, CCDC22, ALDH18A1, PUS1, DDHD1, DACT1, KIF5A, TGFBR1, UBA1, PTCH2, BRF1, KAT6B,
GLB1, DYM, TRAPPC11, VPS53, TUBB2B, SETD5, FHL1, NPR2, FLNB, PGM3, PIGT, TNNI2, PLEKHG5, SMARCB1, LETM1, KCNH1, ATAD3A, GAD1, RAD51C, UPF3B, ADAMTS10, WNT1, DMD, FGFR3, RAP1B,
LMNB2, SMARCE1, BRIP1, BAG3, RIN2, ROBO3, ABCC6, SFRP4, NACC1, LIFR, TRPS1, NEU1, MECP2, TGFBR2, COL5A1, GARS1, MEOX1, CHST3, NSD2, FKRP, CTC1, KRAS, FANCA, ATP6V0A2, NFIX,
SGCG, IKBKG, NOTCH2, FGFRL1, NF1, DPP6, CCN6, SERPINH1, IH, NSDHL, SHOX, BANF1, KANSL1, MKRN3-AS1, RUNX2, SALL4, SH3PXD2B, COL12A1, PLOD2, POLD1, RGS6, IQSEC2, ACADS, FANCM, RFWD3,
FGD1, ERLIN2, FANCC, FUZ, NONO, B3GALT6, OCRL, SLC12A6, RYR1, SMARCA2, HSD17B4, IARS2, PPIB, COLEC11, HERC1, FBLN5, BRAF, MFN2, SOS2, COL6A1, KCNJ2, MASP1, NALCN, POMT2, ALS2,
PLOD3, RIT1, LFNG, PIEZO2, MYMK, SLC26A2, PLF, SH3TC2, IGF2, COL2A1, PALB2, RUNX1, MATN1, NPAP1, TBX6, BRCA2, ELP1
